Curated Gene Ontology annotations of one organism
Evidence codes: IDA direct assay

carbohydrate metabolic process (biological process, GO:0005975)
- A3E7Z6 (D-lyxose ketol-isomerase): involved in, IDA PMID:17189362

D-lyxose ketol-isomerase activity (molecular function, GO:0047828)
- A3E7Z6: enables, IDA PMID:17189362

manganese ion binding (molecular function, GO:0030145)
- A3E7Z6: enables, IDA PMID:17189362

Organism: Cohnella laeviribosi
